# PDX1 (pancreatic and duodenal homeobox 1)

Organism: Homo sapiens
Source: ChEA3 tissue library, osteoblast
Content: genes co-expressed with the factor in samples of this tissue

Co-expressed genes (300):
MAGEA2 GATA4 TRIM58 KLHL40 IGLV11-55 DUX4L13 GH2 IGHVII-65-1 AC144838.2 OR4K3 OR5D3 RP11-261B23.2 RP11-361M10.4 TRIM53BP TNFRSF13C RYR1 SAGE1 TLX3 FRMPD1 KCNQ2 MYO18B NRAP NOP56P2 DMP1 DUSP13B
BMP7 FEV MYBPC1 LHX6 RBFOX1 ADGRA1 MYH7 SMYD1 PRAME MPPED1 MYMK ACTN2 BPIFA1 AC006022.4 AF238380.8 FAM166AP1 FGF4 FIGLA IL6RP1 MS4A13 OR7E83P RP11-230C9.1 RP5-1100H13.3 RP5-831C21.1 SPIC
TRIM49D1 YY1P1 MYO3A XAGE1A RP11-320N7.1 CHRND KLK6 TNNI1 AVPR2 GABRA3 NPY5R CECR2 C6orf15 GPR179 PAX7 TNNT2 OR10R3P HMX1 SFRP5 ACTC1 CHRNA4 MAGEA1 TIE1 MYF5 GATA5
CIR1P2 CDX2 NKX2-1 LBX1 MYOG MNX1 L1CAM VGLL2 RP1-302G2.5 TAC3 MYOD1 UTF1 FCER1A IRS4 PRF1 MAGEB2 AC006548.26 AC073464.11 AP000362.1 CASP1P1 CH17-60O17.1 CH17-60O17.4 CTD-2272G21.1 CTD-2526L21.2 CTD-2587H24.4
CTD-2651B20.2 CYP4F32P DUX4L10 DUX4L11 DUX4L14 DUX4L15 ENSAP3 FAM8A3P FGFR1OP2P1 GKN3P HBZ HMGB1P29 IGHV3-79 IGLV3-29 IGLV7-46 KRTAP8-2P MGAT2P1 MRPL50P1 MTCO2P4 MYCLP2 NCOR1P3 OR8S21P PPP1R26P3 PPP1R2P5 RP1-66C13.4
RP11-1149M3.2 RP11-130N24.2 RP11-16F15.4 RP11-179A10.3 RP11-197B12.1 RP11-294C11.11 RP11-300I6.5 RP11-366M4.14 RP11-408E5.4 RP11-432M8.19 RP11-544M22.3 RP11-636N17.1 RP11-983G14.2 RP4-607J2.1 RPP40P2 SSR1P2 TRBV12-2 TRIM43CP TRIM51BP UGT1A5 UNCX USP17L12 USP17L21 VDAC1P12 VN1R91P
GAGE12C GAGE12D IGHV3-42 LA16C-349E11.1 RP11-294C11.3 RPL7P3 SHD SLITRK5 MEPE SOX8 RP6-24A23.6 WT1 POU4F1 MB KCNH2 UTS2R GAGE2E F13A1 MYL2 ELAVL2 CDH15 RAPSN NCAPGP2 ACTA1 BEND4
MYL1 BECN2 SBK2 RP11-96L14.8 MAGEB6 HOXB5 ASB5 ELMOD1 PIF1 HOXB6 FOXD3 ALPK3 MSTN PAGE2 HOXB8 CAMKV CHRNA1 WNT3A SP9 FLT4 PRRT4 OR2W3 SOX21 KLHL41 XIRP2
FNDC5 MYL11 NES GATM NGFR SFTA3 RP11-723C11.2 FXYD6-FXYD2 SGCA EPHA7 DUSP9 NKX2-4 CT45A10 RP11-775A1.2 TRIM55 CAV3 KCNC1 ARPP21 HOXB9 HOXB3 KLK8 WNK2 JPH1 MMP9 GZMB
LHX1 MROH4P PRR35 CBFA2T3 MYBPH RASGRF1 SLC6A16 GALNT13 CHRNB1 SORL1 SLC35F1 CKM FGFR4 HS3ST5 LTK TCF15 AMH MAPK15 LMOD2 HOXB7 UGT2B4 OTX2 FITM1 LIN28B TNNC1
EN2 NNAT MGAT5B TBX20 HOOK1 PAGE5 OLIG2 IGLL1 RP1-85D24.1 IGFBPL1 KIF18B CHRNG GAGE2A GPR50 ACTB MAGEA4 MPO CCDC150 LRRC17 PLAC8 VASH2 ARL14EPL RP11-551L14.8 TNNT3 TP73
SPAG6 AC079987.2 RP13-26D14.2 TRGV2 PITX3 AHCYP3 FAM163B MYF6 LAD1 MUSK SCGB1C1 TRDV2 CTD-2318O12.1 NKX3-2 NKX2-8 TESMIN PRDM13 TMEM229A FXYD6 GABRQ RP11-415I12.2 WSCD1 NPBWR1 AMBN BCAN
